microRNA set: Apoptosis
Species: Homo sapiens
Database: miEAA, TAM Function precursor

microRNAs (106):
- hsa-let-7c
- hsa-let-7g
- hsa-mir-1-2
- hsa-mir-101-1
- hsa-mir-101-2
- hsa-mir-10a
- hsa-mir-1208
- hsa-mir-122
- hsa-mir-1246
- hsa-mir-125a
- hsa-mir-126
- hsa-mir-130a
- hsa-mir-132
- hsa-mir-133a-1
- hsa-mir-133a-2
- hsa-mir-133b
- hsa-mir-135a-1
- hsa-mir-135a-2
- hsa-mir-138-1
- hsa-mir-138-2
- hsa-mir-143
- hsa-mir-144
- hsa-mir-145
- hsa-mir-146a
- hsa-mir-148a
- hsa-mir-150
- hsa-mir-155
- hsa-mir-15a
- hsa-mir-15b
- hsa-mir-16-1
- hsa-mir-16-2
- hsa-mir-17
- hsa-mir-181a-1
- hsa-mir-181a-2
- hsa-mir-182
- hsa-mir-18a
- hsa-mir-193a
- hsa-mir-193b
- hsa-mir-195
- hsa-mir-19a
- hsa-mir-19b-1
- hsa-mir-19b-2
- hsa-mir-203a
- hsa-mir-203b
- hsa-mir-204
- hsa-mir-208a
- hsa-mir-20a
- hsa-mir-21
- hsa-mir-210
- hsa-mir-216a
- hsa-mir-216b
- hsa-mir-218-1
- hsa-mir-218-2
- hsa-mir-221
- hsa-mir-222
- hsa-mir-23a
- hsa-mir-24-1
- hsa-mir-24-2
- hsa-mir-26a-1
- hsa-mir-26a-2
- hsa-mir-26b
- hsa-mir-27a
- hsa-mir-28
- hsa-mir-29a
- hsa-mir-29b-1
- hsa-mir-29b-2
- hsa-mir-29c
- hsa-mir-30a
- hsa-mir-30b
- hsa-mir-30e
- hsa-mir-323a
- hsa-mir-323b
- hsa-mir-326
- hsa-mir-34a
- hsa-mir-34b
- hsa-mir-34c
- hsa-mir-370
- hsa-mir-372
- hsa-mir-421
- hsa-mir-424
- hsa-mir-4497
- hsa-mir-449a
- hsa-mir-449b
- hsa-mir-4516
- hsa-mir-494
- hsa-mir-497
- hsa-mir-504
- hsa-mir-510
- hsa-mir-551b
- hsa-mir-552
- hsa-mir-605
- hsa-mir-608
- hsa-mir-650
- hsa-mir-7-1
- hsa-mir-7-2
- hsa-mir-7-3
- hsa-mir-769
- hsa-mir-9-1
- hsa-mir-9-2
- hsa-mir-9-3
- hsa-mir-92a-1
- hsa-mir-92a-2
- hsa-mir-940
- hsa-mir-942
- hsa-mir-96
- hsa-mir-98
